# Astrocytes

Organism: Mus musculus
Source: miEAA, miRWalk Organs mature

microRNAs (4):
mmu-miR-155-5p, mmu-miR-146a-5p, mmu-miR-298-5p, mmu-miR-351-5p
